Organism: Homo sapiens
Source: Enrichr library BioPlex 2017
Set type: proteins that physically interact with the named protein or belong to its complex
Resource: http://bioplex.hms.harvard.edu/

Genes (19):
CCDC22, DIABLO, VEGFD, DCAF12, UGGT2, FERMT2, INTS4P2, MOS, OSBPL2, MGST3, CCNQ, FAM194C, PSMC5, ADAMTS4, CHIA, AGRP, AKAP9, HERC2, ANGPTL3

Set: BIRC6
